GO term: exocytic vesicle
Species: Candida albicans SC5314
Database: Gene Ontology annotations
Description: A transport vesicle that mediates transport from an intracellular compartment to the plasma membrane, and fuses with the plasma membrane to release various cargo molecules, such as proteins or hormones, by exocytosis.
Identifier: GO:0070382
Synonyms: exocytic constitutive secretory pathway transport vesicle; exocytotic vesicle
Parent terms: is a transport vesicle; is a secretory vesicle
Child terms with annotated genes: Golgi to plasma membrane transport vesicle (1)
Aspect: cellular component
Evidence codes: IEA electronic annotation

Genes annotated directly (1):
- CDC42 (Rho family GTPase): located in, IEA

Further genes annotated to more specific terms (1):
SEC2
